# preanal ganglion neuron

Organism: Caenorhabditis elegans
Source: WormBase anatomy annotations
Further genes annotated only to more specific terms: 2242

neuron with cell body in the preanal ganglion.

Genes expressed here (6):
- acr-18 (AcetylCholine Receptor): partial, WBPaper00042229
- avr-15 (Ig-like domain-containing protein;Neurotransmitter-gated ion-channel transmembrane domain-containing protein): partial, WBPaper00051453
- clk-2 (Telomere length regulation protein clk-2): WBPaper00004941
- gly-2 (Alpha-1,6-mannosylglycoprotein 6-beta-N-acetylglucosaminyltransferase): WBPaper00005377
- seb-3 (G_PROTEIN_RECEP_F2_4 domain-containing protein): WBPaper00049735
- unc-53 (Adapter protein unc-53;Calponin-homology (CH) domain-containing protein): WBPaper00005353

Identifier: WBbt:0005447
Parent terms: is a neuron; part of preanal ganglion
Child terms with annotated genes: AS11 (402); PVY (3); PVV (4); PVT (631); PGA (1); PDC (5); PDB (373); PDA (420); VD13 (103); VD12 (378); VA12 (751); DD6 (372); DA9 (900); DA8 (699); PVP (491)
